Neisseria meningitidis
Homo sapiens, Enrichr library Rare Diseases AutoRIF Gene Lists

Set type: genes associated with a disease
Resource: https://amp.pharm.mssm.edu/geneshot/

Genes (124):
AAMP ABO ADAM17 ADK ADRB2 AFP AIDA APC APP BAD BCR C2 C3 C4A C4B C5 C6 C7 C9 CA2 CCL2 CCL3 CCL4 CCL5 CCS
CD14 CD4 CD40 CD44 CD46 CD80 CD83 CD86 CDC42 CEACAM1 CEACAM5 CFH CFHR3 CHAD CLPP COIL CRP CTRC CXCL10 DENND2B DHPS EGF EGFR EPCAM ERAS
ERBB2 F3 F5 FH GAL GALE GALP GALT HEXA HLF HP HPD HPR IL10 IL1RN INHA INVS KIT KY LAT LBP LIPA LPA LTA LY96
MAFB MAL MALL MARCO MARS1 MBL2 MBP MCC MIF MIP MPG MPL MSRA MTR MTRR MVP MYD88 NMB NOD2 NRL OMP PAM PDF PIP PLG
PNP POLE POR PTS RELA REN RHO RS1 SP4 SPR SRC SRL STS TBP TF TLE5 TLR1 TLR2 TLR4 TLR9 TNF TOP2A TTPA TYR
